nr1h4
Danio rerio, FishEnrichr library GO Biological Process 2018

Set type: genes annotated to a Gene Ontology biological process

Genes (53):
arid4a, arid5a, arid5b, atad2, camta2, drap1, egr2a, egr2b, etv5a, etv5b, foxo4, foxq1a, foxq1b, foxq2, gabpa, grhl1, grhl3, hoxa3a, klf6a, klf6b, klf7a, klf7b, med10, med12, med14,
med18, med20, med21, mef2d, nfe2l1a, nfe2l1b, nfe2l2a, nfe2l2b, nr1h5, nr1i2, pcgf6, sbno2a, si:ch211-153j24, si:ch73-59f11, sim1a, sim1b, smoc2, ssbp3a, ssbp3b, tcerg1a, tcerg1b, tfdp2, tnni3k, zgc:110158, zgc:113424,
znf366, znf536, znf541
